Compounds and their targets, DrugCentral
Organism: Schizosaccharomyces pombe (strain 972 / ATCC 24843)

simvastatin: 3-hydroxy-3-methylglutaryl-coenzyme A reductase (hmg1; pIC50 4.02; enzyme)
